GO term: negative regulation of microtubule depolymerization
Species: Rattus norvegicus
Database: Gene Ontology annotations
Description: Any process that stops, prevents, or reduces the frequency, rate or extent of microtubule depolymerization; prevention of depolymerization of a microtubule can result from binding by 'capping' at the plus end (e.g. by interaction with another cellular protein of structure) or by exposing microtubules to a stabilizing drug such as taxol.
Identifier: GO:0007026
Synonyms: down regulation of microtubule depolymerization; down-regulation of microtubule depolymerization; downregulation of microtubule depolymerization; microtubule stabilization; negative regulation of microtubule disassembly
Parent terms: is a negative regulation of microtubule polymerization or depolymerization; is a regulation of microtubule depolymerization; is a negative regulation of protein depolymerization; is a negative regulation of supramolecular fiber organization
Regulates: negatively regulates microtubule depolymerization
Aspect: biological process
Evidence codes: IBA biological aspect of ancestor; IDA direct assay; IEA electronic annotation; IMP mutant phenotype; ISO sequence orthology; ISS sequence or structural similarity; NAS non-traceable author statement

Genes annotated directly (14):
- Apc (APC regulator of WNT signaling pathway): acts upstream of or within, ISO | involved in, ISS; IBA; ISO
- Map1a (microtubule-associated protein 1A): involved in, IDA PMID:11896150
- Map1b (microtubule-associated protein 1B): involved in, IDA PMID:11896150
- Wdr47 (WD repeat domain 47): acts upstream of or within, IMP PMID:29078390; ISO
- Clip2 (CAP-GLY domain containing linker protein 2): involved in, NAS PMID:11290329
- Fgf13 (fibroblast growth factor 13): involved in, ISS; IEA; ISO
- Bmerb1 (bMERB domain containing 1): acts upstream of or within, ISO | involved in, IBA
- Mid1ip1 (MID1 interacting protein 1): acts upstream of or within, ISO | involved in, ISS
- Hdac6 (histone deacetylase 6): acts upstream of or within, ISS; ISO
- Clasp1 (cytoplasmic linker associated protein 1): acts upstream of or within, ISO | involved in, IEA; ISO
- Ckap2 (cytoskeleton associated protein 2): acts upstream of or within, ISO | involved in, IBA
- Camsap2 (calmodulin regulated spectrin-associated protein family, member 2): involved in, IBA
- Clasp2 (cytoplasmic linker associated protein 2): acts upstream of or within, ISO | involved in, IDA PMID:11290329; IEA
- Camsap1 (calmodulin regulated spectrin-associated protein 1): involved in, IBA

Genes annotated directly: involved in, ISS; ISO (4):
- Arhgef2 (Rho/Rac guanine nucleotide exchange factor 2)
- Cib1 (calcium and integrin binding 1)
- Gas2l2 (growth arrest-specific 2 like 2)
- Hdgfl3 (HDGF like 3)

Genes annotated directly: acts upstream of or within, ISO (9):
Bbof1, Ccdc88c, Ckap2l, Diaph3, Eml4, Map6d1, Mid1, Specc1l, Trim54

Genes annotated directly: involved in, IEA; ISO (4):
Katnb1, Atxn7, Tpx2, Nav3

Genes annotated directly: involved in, ISO (5):
- Stmn2 (stathmin 2)
- Ttbk2 (tau tubulin kinase 2)
- Taok1 (TAO kinase 1)
- Gas2l1 (growth arrest-specific 2 like 1)
- Spef1 (sperm flagellar and cilia associated 1)
